negative regulation of activated T cell proliferation (GO:0046007)
Homo sapiens, miEAA, GO Annotations mature

microRNAs (1):
- hsa-miR-181c-5p
